lepidotrichium joint
Danio rerio, Alliance of Genome Resources curated wild-type expression

Joint that articulates segments of the fin ray.

Identifier: ZFA:0005634
Synonyms: intra-ray joint
Parent terms: is a anatomical entity; is a joint; part of lepidotrichium
Aspect: zebrafish anatomy

Genes expressed here (1):
- scxa (scleraxis bHLH transcription factor a): (Juvenile:Days 30-44, RNA in situ) PMID:31100023
